Organism: Xenopus tropicalis
Source: Gene Ontology annotations
Aspect: biological process
Evidence codes: IBA biological aspect of ancestor; IEA electronic annotation

Genes annotated directly (3):
- prpf6 (pre-mRNA processing factor 6): involved in, IBA
- prpf31 (pre-mRNA processing factor 31): acts upstream of or within, IEA
- aar2 (AAR2 splicing factor): involved in, IBA

GO term: spliceosomal tri-snRNP complex assembly
The formation of a tri-snRNP complex containing U4 and U6 (or U4atac and U6atac) snRNAs and U5 snRNAs and associated proteins. This includes reannealing of U4 and U6 (or U4atac and U6atac) snRNAs released from previous rounds of splicing to reform the U4/U6 snRNP (or U4atac/U6atac snRNP) as well as the subsequent association of the U5 snRNP with the U4/U6 snRNP (or U4atac/U6atac snRNP) to form a tri-snRNP that is ready to reassemble into another spliceosome complex.
Identifier: GO:0000244
Synonyms: assembly of spliceosomal tri-snRNP; spliceosomal tri-snRNP assembly
Parent terms: is a spliceosomal snRNP assembly
